Sp1
Mus musculus, miEAA, miRTarBase mature

microRNAs (5):
mmu-miR-19b-3p, mmu-miR-186-5p, mmu-miR-7a-5p, mmu-miR-301b-3p, mmu-miR-24-3p
